# principal sensory nucleus of trigeminal nerve development

Organism: Rattus norvegicus
Source: Gene Ontology annotations
Aspect: biological process
Evidence codes: IEP expression pattern; ISO sequence orthology

The process whose specific outcome is the progression of the pontine nucleus over time, from its formation to the mature structure.

Genes annotated directly (4):
- Kirrel3 (kirre like nephrin family adhesion molecule 3): acts upstream of or within, ISO
- Large1 (LARGE xylosyl- and glucuronyltransferase 1): acts upstream of or within, ISO
- Mecp2 (methyl CpG binding protein 2): involved in, IEP PMID:12605461
- Nfib (nuclear factor I/B): involved in, ISO

Identifier: GO:0021740
Parent terms: is a trigeminal sensory nucleus development
